Organism: Rattus norvegicus
Source: Rat Genome Database disease ontology annotations
Evidence codes: ISO sequence orthology

Genes annotated directly (2):
- Ass1 (argininosuccinate synthase 1): ISO from ClinVar PMID:35433176
- Umps (uridine monophosphate synthetase): ISO from CTD; ISO from OMIM; ISO from ClinVar PMID:16199547

Disease: orotic aciduria
A pyrimidine metabolic disorder that is characterized by an excessive secretion of orotic acid in urine.
Identifier: DOID:0050833
Synonyms: hereditary orotic aciduria; hereditary orotic aciduria, type 1; OPRT AND ODC DEFICIENCY; Orotate phosphoribosyltransferase and omp decarboxylase deficiency; OROTATE PHOSPHORIBOSYLTRANSFERASE AND OROTIDYLIC DECARBOXYLASE DEFICIENCY; Oroticaciduria 1
Parent terms: is a pyrimidine metabolic disorder; is a purine-pyrimidine metabolic disorder
